# ABC-type xenobiotic transporter activity

Organism: Candida tropicalis MYA-3404
Source: Gene Ontology annotations
Aspect: molecular function
Evidence codes: IEA electronic annotation

Catalysis of the reaction: ATP + H2O + xenobiotic(in) = ADP + phosphate + xenobiotic(out).

Genes annotated directly (2):
- SNQ2 (ATP-binding cassette transporter): enables, IEA
- CTRG_02606 (pleiotropic drug resistance family ABC transporter): enables, IEA

Identifier: GO:0008559
Synonyms: ATP-dependent xenobiotic transmembrane transporter activity; xenobiotic transmembrane transporting ATPase activity
Parent terms: is a xenobiotic transmembrane transporter activity; is a ABC-type transporter activity
